Erythema nodosum
Homo sapiens, Human Phenotype Ontology gene annotations

An erythematous eruption commonly associated with drug reactions or infection and characterized by inflammatory nodules that are usually tender, multiple, and bilateral.

Identifier: HP:0012219
Parent terms: is a Inflammatory abnormality of the skin

Genes with this phenotype in their diseases (28):
- ERAP1 (endoplasmic reticulum aminopeptidase 1): Behçet disease (ORPHA:117, frequent)
- NLRP12 (NLR family pyrin domain containing 12): familial cold autoinflammatory syndrome 2 (OMIM:611762, 1/3)
- OTULIN (OTU deubiquitinase with linear linkage specificity): autoinflammation, panniculitis, and dermatosis syndrome, autosomal dominant (OMIM:621030, 1/1)
- TLR4 (toll like receptor 4): Behçet disease (ORPHA:117, frequent)
- STAT4 (signal transducer and activator of transcription 4): Behçet disease (ORPHA:117, frequent)
- LBR (lamin B receptor): Reynolds Syndrome (OMIM:613471, 1/1)
- LRBA (LPS responsive beige-like anchor protein): combined immunodeficiency due to LRBA deficiency (OMIM:614700, 1/1)
- IL23R (interleukin 23 receptor): Behçet disease (ORPHA:117, frequent)
- HLA-B (major histocompatibility complex, class I, B): Takayasu arteritis (ORPHA:3287, occasional); Reactive arthritis (ORPHA:29207, occasional); Behçet disease (ORPHA:117, frequent)
- MEFV (MEFV innate immunity regulator, pyrin): Behçet disease (ORPHA:117, frequent)
- IL12A (interleukin 12A): Behçet disease (ORPHA:117, frequent)
- PIK3R1 (phosphoinositide-3-kinase regulatory subunit 1): agammaglobulinemia 7, autosomal recessive (OMIM:615214, 1/1)
- NOD2 (nucleotide binding oligomerization domain containing 2): Blau syndrome (ORPHA:90340, frequent); Blau syndrome (OMIM:186580, 3/45)
- KLRC4 (killer cell lectin like receptor C4): Behçet disease (ORPHA:117, frequent)
- UBAC2 (UBA domain containing 2): Behçet disease (ORPHA:117, frequent)
- C4A (complement C4A (Chido/Rodgers blood group)): Behçet disease (ORPHA:117, frequent)
- XIAP (X-linked inhibitor of apoptosis): X-linked lymphoproliferative disease due to XIAP deficiency (OMIM:300635); X-linked lymphoproliferative disease due to XIAP deficiency (ORPHA:538934, occasional)
- ADA2 (adenosine deaminase 2): deficiency of adenosine deaminase 2 (OMIM:615688, 4/34)
- HLA-DRB1 (major histocompatibility complex, class II, DR beta 1): Sarcoidosis (ORPHA:797, frequent)
- BTNL2 (butyrophilin like 2): sarcoidosis, susceptibility to, 2 (OMIM:612387); Sarcoidosis (ORPHA:797, frequent)
- IL10 (interleukin 10): Behçet disease (ORPHA:117, frequent)
- PSMB8 (proteasome 20S subunit beta 8): proteasome-associated autoinflammatory syndrome 1 (OMIM:256040, 3/3)
- MLX (MAX dimerization protein MLX): Takayasu arteritis (ORPHA:3287, occasional)
- FAS (Fas cell surface death receptor): Behçet disease (ORPHA:117, frequent)
- CCR1 (C-C motif chemokine receptor 1): Behçet disease (ORPHA:117, frequent)
- IL12B (interleukin 12B): Takayasu arteritis (ORPHA:3287, occasional)
- IL12A-AS1 (IL12A antisense RNA 1): Behçet disease (ORPHA:117, frequent)
- IFNGR1 (interferon gamma receptor 1): Behçet disease (ORPHA:117, frequent)
